Organism: Gallus gallus
Source: Gene Ontology annotations
Aspect: molecular function
Evidence codes: IBA biological aspect of ancestor; IDA direct assay; IEA electronic annotation; ISS sequence or structural similarity

Genes annotated directly (4):
- HEBP1: enables, IBA; ISS
- MT-CYB: enables, IDA PMID:22690928
- PGRMC1 (progesterone receptor membrane component 1): enables, ISS; IEA
- SDHD (succinate dehydrogenase complex subunit D): enables, ISS; IBA

Genes annotated directly: enables, IEA (63):
CYP26C1, EPX, CYP4F11, TPO, CYP27C1, CYP1A2, CYP7B1, MT-CO1, NOS3, CYB5D2, RSAD1, CYGB, COX1, CYP7A1, NOS2, CYP4A22, CYP24A1, EIF2AK1, ADGB, GUCY1A2, CYP1C1, CYP1B1, PCMTD2, CYP26A1, GBE,
CYP20A1, CYP3A5, CYP26B1, AMBP, NR1D1, CYP19A1, CYP27A1, CYP39A1, PTGS1, CYP3A4, TBXAS1, NGB, CYP1A1, CBS, FA2H, DGCR8, DUOX1, GUCY1A3, STEAP4, IDO2, CYP4V2, TDO2, CYP11A1, STC2, STEAP3,
NOX3, CYP51A1, MB, ACKR2, CYCS, GUCY1B4, CYBA, NOS1, LPO, PXDN, CYP2D6, A0A8V0ZUL9, GUCY1B3

Genes annotated directly: enables, IEA; IBA (35):
CYP2W1 A0A8V0XM97 CYP2C18L HBA1 CYP2AC7 CYP2C23b HBAD HBBR CYP2AB2 HBE CYP2C18 CYB5R4 CYP2AB3 CYP2U1 HBB CYP46A1 CYB5A CYP2W2 CYP2J19 CYP2C23a CYP2AB4 CYP21A1 CYP2AC1 CYP2AB5 CYP2AC2
SUOX CYP2R1 CAT CYP2J23 CYP2AB1 CYB5B LOC121106452 A0A8V1A6M7 HBZ HBE1

Genes annotated directly: enables, IBA; IEA (4):
- HMOX1
- FLVCR2 (feline leukemia virus subgroup C cellular receptor family member 2)
- SLC48A1 (solute carrier family 48 member 1)
- ABCB6 (ATP binding cassette subfamily B member 6)

Genes annotated directly: enables, IBA (4):
- HEBP2
- LOC107052850 (heme-binding protein 1-like)
- SOUL (SOUL protein)
- TATDN3 (TatD DNase domain containing 3)

Genes annotated directly: enables, IEA; ISS (4):
- JAK2 (Janus kinase 2)
- PTGS2 (prostaglandin-endoperoxide synthase 2)
- SRC (SRC proto-oncogene, non-receptor tyrosine kinase)
- CYP17A1 (cytochrome P450 family 17 subfamily A member 1)

GO term: heme binding
Binding to a heme, a compound composed of iron complexed in a porphyrin (tetrapyrrole) ring.
Identifier: GO:0020037
Synonyms: haem binding
Parent terms: is a tetrapyrrole binding
